Organism: Homo sapiens
Source: Enrichr library PanglaoDB Augmented 2021
Set type: marker genes of a cell type
Resource: https://panglaodb.se/

Genes (127):
ITGAL, TIPE2, C3AR1, CCR3, MYO1G, IL10RA, RNASE6, HCST, IKZF2, CD300A, AOAH, TRAF3IP3, PLEK, TNFRSF1B, SPI1, PIK3R5, PARVG, ARHGAP25, RASGRP4, NR2F6, IL18RAP, LST1, FCER1G, ARHGAP30, NCF1B,
ITGAM, CSF2, FUT4, CFP, CPA3, IL5, HCLS1, SIGLEC8, PGLYRP1, S1PR4, NCF4, PTGDR2, RGS18, TAGAP, CYTH4, CD53, SIGLEC10, GAPT, ALOX5AP, MNDA, CD69, NCF1C, DPEP2, NR1D1, LILRA1,
CYTIP, IL5RA, IL2RG, CLEC12A, ITGAX, GMFG, CD48, SIGLEC7, BIN2, CEACAM4, JAML, CSF2RB, CD300LB, CCR1, SELPLG, LAIR1, PRG3, LY86, SLA, GPR65, DOK2, ITGB2, PTPRC, EPX, C11orf21,
APOBR, ARHGAP9, C5AR1, CTSS, VNN2, CCL11, LAPTM5, C1orf162, ADGRE3, LILRB2, LRRC25, FPR1, CD300C, PSTPIP1, FGR, PIK3R6, AIF1, LTC4S, SASH3, TYROBP, PRG2, LILRA2, CST7, NCKAP1L, NKG7,
SIGLEC5, FCER2, CXCR3, SNX20, CCR2, CCL5, TLR8, EVI2B, C16orf54, S100A9, NFAM1, NCF1, CSF3R, FPR2, CD244, OSM, SIGLEC9, CD300LF, RASAL3, FCN1, HK3, WAS, RNASE3, HCK, MYO1F,
LCP2, RNASE2

Gene list: Eosinophils
